Gene set: PMC6443597 F8
Species: Homo sapiens
Database: Enrichr library PFOCR Pathways 2023
Study: PMC6443597
Set type: genes read from a pathway figure of a published paper
Resource: https://pfocr.wikipathways.org/

Genes (9):
- BMP7 (bone morphogenetic protein 7)
- CDH1 (cadherin 1)
- SMAD1 (SMAD family member 1)
- SMAD2 (SMAD family member 2)
- SMAD3 (SMAD family member 3)
- SMAD4 (SMAD family member 4)
- SMAD5 (SMAD family member 5)
- SMAD9 (SMAD family member 9)
- TGFB1 (transforming growth factor beta 1)
